Gene set: Abnormal Dendritic Cell Differentiation MP:0008115
Species: Mus musculus
Database: Enrichr library MGI Mammalian Phenotype Level 4 2024
Set type: genes associated with a phenotype
Resource: http://www.informatics.jax.org/

Genes (14):
- Azi2 (5-azacytidine induced gene 2)
- Vdr (vitamin D (1,25-dihydroxyvitamin D3) receptor)
- Runx3 (runt related transcription factor 3)
- Tnfsf15 (tumor necrosis factor (ligand) superfamily, member 15)
- Il13 (interleukin 13)
- LILRA3
- Il4 (interleukin 4)
- Batf3 (basic leucine zipper transcription factor, ATF-like 3)
- Jak3 (Janus kinase 3)
- Myd88 (myeloid differentiation primary response gene 88)
- Traf6 (TNF receptor-associated factor 6)
- Il1rn (interleukin 1 receptor antagonist)
- Bcl11a (BCL11 transcription factor A)
- FCGR1A
